GO term: GMP synthase (glutamine-hydrolyzing) activity
Species: Candida tropicalis MYA-3404
Database: Gene Ontology annotations
Description: Catalysis of the reaction: ATP + XMP + L-glutamine + H2O = AMP + diphosphate + GMP + L-glutamate + 2H+.
Identifier: GO:0003922
Parent terms: is a carbon-nitrogen ligase activity, with glutamine as amido-N-donor
Aspect: molecular function
Evidence codes: IEA electronic annotation

Genes annotated directly (1):
- GUA1 (GMP synthase (glutamine-hydrolyzing)): enables, IEA
